Organism: Caenorhabditis elegans
Source: WormBase anatomy annotations

Genes expressed here (66):
- arcp-1 (ANK_REP_REGION domain-containing protein): WBPaper00058877 | enriched, WBPaper00061340
- arrd-4 (Arrestin C-terminal-like domain-containing protein): WBPaper00060815 | enriched, WBPaper00061340
- cah-2 (Putative carbonic anhydrase-like protein 2): WBPaper00038260 | enriched, WBPaper00061340
- ceh-54 (Homeobox domain-containing protein): WBPaper00060123 | enriched, WBPaper00061340
- csk-1 (Serine-threonine/tyrosine-protein kinase catalytic domain-containing protein;Tyrosine-protein kinase csk-1): WBPaper00005681
- dkf-2 (Serine/threonine-protein kinase dkf-2): WBPaper00035080
- dmd-9 (DM domain-containing protein): WBPaper00064718 | enriched, WBPaper00061340
- eat-20 (Abnormal pharyngeal pumping eat-20): WBPaper00003907
- eat-4 (Major facilitator superfamily (MFS) profile domain-containing protein;putative vesicular glutamate transporter eat-4): WBPaper00044482; WBPaper00060815
- egl-13 (HMG box domain-containing protein;Transcription factor egl-13): WBPaper00042395 | enriched, WBPaper00061340
- egl-2 (Potassium voltage-gated channel protein eag): WBPaper00003771
- egl-46 (Transcription factor egl-46): uncertain, WBPaper00045993
- ets-5 (ETS domain-containing protein;ETS domain-containing transcription factor ets-5): WBPaper00040214; WBPaper00050780; WBPaper00056425; 1 more | enriched, WBPaper00061340
- eya-1 (Protein phosphatase eya-1): WBPaper00056425
- flp-10 (FMRF-Like Peptide): WBPaper00024197 | enriched, WBPaper00061340
- flp-11 (SPLDEEDFAPESPLQ-amide): WBPaper00024197
- flp-12 (FMRF-Like Peptide): WBPaper00024197
- flp-13 (SPSAVPLIRF-amide): WBPaper00024197; WBPaper00030839; WBPaper00060815 | enriched, WBPaper00061340
- flp-17 (FMRF-Like Peptide): WBPaper00024197; WBPaper00066554 | enriched, WBPaper00061340
- flp-19 (WANQVRF-amide): WBPaper00024197
- frpr-16 (G-protein coupled receptors family 1 profile domain-containing protein): WBPaper00061871
- frpr-18 (FMRFamide peptide receptor frpr-18): WBPaper00050063
- gcy-31 (Soluble guanylate cyclase gcy-31;guanylate cyclase): WBPaper00033008; WBPaper00040214 | enriched, WBPaper00061340
- gcy-33 (Soluble guanylate cyclase gcy-33;guanylate cyclase): WBPaper00031936; WBPaper00002839; WBPaper00033008; 1 more | enriched, WBPaper00061340
- gcy-9 (Receptor-type guanylate cyclase gcy-9): WBPaper00040214 | enriched, WBPaper00061340
- glb-34 (Globin domain-containing protein): WBPaper00060620 | enriched, WBPaper00061340
- glb-5 (Globin domain-containing protein): WBPaper00032998
- ins-1 (Insulin-like peptide INSL5): WBPaper00028757 | enriched, WBPaper00061340
- inx-19 (Innexin-19): WBPaper00029404; WBPaper00041675 | enriched, WBPaper00061340
- lgc-41 (Ligand-Gated ion Channel): WBPaper00064696 | enriched, WBPaper00061340
- lgc-56 (Ligand-Gated ion Channel;Ligand-gated ion channel 50): WBPaper00061787 | uncertain, WBPaper00060815
- lim-7 (LIM/homeobox protein lim-7): WBPaper00060123 | enriched, WBPaper00061340
- lin-41 (Protein lin-41): WBPaper00061922
- mapk-15 (Mitogen-activated protein kinase 15): WBPaper00051560 | enriched, WBPaper00061340
- mgl-3 (G-protein coupled receptors family 3 profile domain-containing protein): WBPaper00032082; WBPaper00060815
- mir-791 (miscRNA): WBPaper00050200
- mom-4 (Mitogen-activated protein kinase kinase kinase mom-4): WBPaper00048436
- ncs-1 (Neuronal calcium sensor 1): WBPaper00004666; WBPaper00050713
- ncx-5 (Sodium/calcium exchanger membrane region domain-containing protein): WBPaper00043925 | enriched, WBPaper00061340
- nhr-6 (Nuclear hormone receptor family member nhr-6): WBPaper00060620 | enriched, WBPaper00061340
- nhr-83 (pseudo): WBPaper00003754
- nlp-3 (Neuropeptide-Like Protein): WBPaper00004975; WBPaper00056096
- nlp-58 (Neuropeptide-Like Protein): WBPaper00061368 | enriched, WBPaper00061340
- npr-4 (G-protein coupled receptors family 1 profile domain-containing protein): uncertain, WBPaper00033064
- oig-8 (Ig-like domain-containing protein): WBPaper00051345
- olrn-1 (G_PROTEIN_RECEP_F1_2 domain-containing protein): WBPaper00031175 | enriched, WBPaper00061340
- osm-9 (Ion transport domain-containing protein): WBPaper00060815
- pdl-1 (Phosphodiesterase delta-like protein): WBPaper00046158 | enriched, WBPaper00061340
- pef-1 (Serine/threonine-protein phosphatase with EF-hands pef-1): WBPaper00004766
- pitp-1 (DDHD domain-containing protein): WBPaper00060806
- plc-1 (1-phosphatidylinositol 4,5-bisphosphate phosphodiesterase epsilon-1;Phosphoinositide phospholipase C): WBPaper00043994
- pmk-3 (Mitogen-activated protein kinase pmk-3;mitogen-activated protein kinase): WBPaper00048436
- rdl-1 (Rentinal Degeneration 3-Like): WBPaper00053500 | enriched, WBPaper00061340
- src-1 (Tyrosine protein-kinase src-1): WBPaper00005681
- srd-4 (G protein-coupled receptor): WBPaper00053510 | enriched, WBPaper00061340
- srj-24 (Serpentine Receptor, class J): WBPaper00053510; WBPaper00060815
- srv-32 (G-protein coupled receptors family 1 profile domain-containing protein): WBPaper00053510; WBPaper00060815
- tax-2 (Cyclic nucleotide-binding domain-containing protein): WBPaper00002584; WBPaper00060815
- tax-4 (Cyclic nucleotide-gated channel): WBPaper00002585
- tmc-1 (Transmembrane channel-like protein 1): uncertain, WBPaper00041946
- tol-1 (TIR domain-containing protein): WBPaper00048436; WBPaper00060815
- trp-1 (Transient receptor ion channel domain-containing protein;Transient-receptor-potential-like protein): WBPaper00002930
- tyra-3 (G-protein coupled receptors family 1 profile domain-containing protein): WBPaper00038234 | enriched, WBPaper00061340
- vab-3 (Paired box protein 6 homolog): WBPaper00056425; WBPaper00060123 | enriched, WBPaper00061340
- Y55D5A.1 (Mediator complex subunit 8): WBPaper00024994 | enriched, WBPaper00061340
- zig-4 (Zwei Ig domain protein zig-4): WBPaper00005064

Genes expressed here: WBPaper00053510 (5):
sra-25 srsx-30 srm-4 str-233 srh-7

Genes expressed here: WBPaper00060123 (16):
alr-1 ceh-100 ceh-21 ceh-23 ceh-30 ceh-37 ceh-38 ceh-39 ceh-41 ceh-44 ceh-48 ceh-58 ceh-74 ceh-82 ceh-88 ceh-89

Genes expressed here: enriched, WBPaper00061340 (269):
acc-3, acox-1.5, akt-1, amt-3, aqp-12, arl-13, arl-3, arrd-16, B0034.1, B0207.2, B0563.7, bath-24, bbs-1, bbs-2, bbs-4, bbs-5, bbs-8, bbs-9, bug-1, C05G5.3, C06E2.1, C27A2.8, C29H12.6, C31H1.1, C32A9.1,
C35D10.12, C35E7.11, C38H2.3, C39D10.5, C43H6.6, C44B11.1, C47E8.11, C55C3.8, cah-5, ccep-290, ceph-41, che-13, che-2, che-3, che-7, cng-1, cutl-26, cwp-2, cwp-3, daf-10, daf-19, daf-25, dgk-3, dgk-5, dhhc-11,
dmsr-3, dsl-1, dyf-1, dyf-18, dyf-19, dyf-2, dyf-3, dyf-5, dyf-6, dylt-2, egg-4, egg-5, egl-21, egl-36, ent-3, ent-7, exp-2, F01E11.3, F09F9.1, F11E6.10, F13B12.4, F13E6.2, F14H8.8, F15A4.10, F16C3.2,
F16C3.3, F18E9.1, F20B6.4, F20D6.8, F22B5.4, F22H10.11, F26F12.8, F32D1.3, F38B6.6, F38E11.6, F39H12.3, F40A3.1, F40A3.4, F41G3.18, F46A8.8, F46F2.3, F46F2.5, F47G3.1, F47G4.5, F48E3.9, F48E8.8, F49H12.4, F52D10.4, F53B1.3, F53B7.4,
F53G12.4, F54C1.6, F54E4.3, F58B4.2, F58H10.1, F59B10.2, famh-161, flp-16, fmil-1, fox-1, frpr-12, gasr-8, glam-5, glb-1, glb-14, glb-18, glb-19, glb-21, glb-3, glb-7, guk-1, H10D18.5, hmg-6, hsp-16.41, hsp-16.48,
hsp-90, ida-1, ift-139, ift-20, ift-74, ift-81, ifta-1, ifta-2, ilcr-1, jbts-14, jkk-1, K02E10.7, K02F2.5, K06A4.2, K07C11.10, K11H3.5, kcnl-2, kin-1, kin-4, kvs-1, kvs-2, lgc-40, lntl-1, lron-3, maph-9,
mbr-1, mcp-1, mig-39, mks-1, mks-2, mks-3, mks-5, mks-6, mksr-1, mksr-2, msi-1, nex-4, nhr-116, nhr-214, nhr-258, nhr-47, nimk-1, nlp-13, nlp-14, nlp-41, nlp-47, nlp-48, nlp-50, nlp-55, nlp-59,
nmur-1, nphp-1, nphp-2, nphp-4, npr-31, npr-5, npr-7, nrsn-1, nrx-1, nssp-16, nssp-20, nssp-24, nssp-30, nssp-33, nssp-34, nssp-43, nssp-44, nssp-52, nssp-60, nssp-67, ntc-1, odr-2, osm-1, osm-12, osm-5,
osm-6, pde-1, pghm-1, R01E6.7, R01H2.8, R02E12.4, R04E5.7, R07E5.17, rab-28, rbf-1, rgr-1, rip-1, rpi-1, rpi-2, slc-17.1, sng-1, snt-1, snt-3, snt-4, sphr-1, spig-7, sre-4, sri-47, srsx-18, ssr-2,
T01D3.3, T01G1.2, T02G5.3, T04C12.9, T05B9.2, T06G6.3, T10B5.4, T19D12.6, T19E7.6, T27E4.7, tctn-1, tmem-107, tmem-17, tmem-218, tmem-231, tpan-1, tsp-3, ttc-36, unc-53, unc-83, W01C8.5, wdr-60, xbx-1, xbx-4, Y102A11A.9,
Y15E3A.3, Y17D7B.10, Y37F4.2, Y38H6C.24, Y41C4A.17, Y48C3A.5, Y50C1A.2, Y50D4B.1, Y53F4B.20, ZC13.2, ZC404.15, zig-8, ZK54.3, ZK669.5, ZK682.7, ZK813.5, ZK899.7, ZK973.9, znf-474

Structure: BAGR
Neuron, ciliated ending in head, no supporting cells, associated with ILso
Identifier: WBbt:0003823
Parent terms: is a head neuron; is a BAG; is a embryonic cell; part of anterior ganglion (post)
